Organism: Homo sapiens
Source: ChEA3 tissue library, cervix
Content: genes co-expressed with the factor in samples of this tissue

Co-expressed genes (300):
TP53BP1, KLHL22, CASTOR3P, KIF7, SMG6, NUAK1, MYH10, HIF1AN, MPDZ, TNKS2, OFD1P17, SH3PXD2A, CKMT2, CHRD, NDRG4, HNRNPMP1, ZNF740, DOCK1, SCUBE3, ZNF827, RP11-667M19.9, RP11-74D7.1, NUTM2G, RP11-162A12.3, PLCG1,
AP000769.1, SARM1, UBR4, KANSL1, ADGRA3, FBXO17, GOSR2, TEAD1, DIP2B, VPS26BP1, SPECC1L, COL27A1, LRIG3, ZFYVE21, RP5-916O11.3, USP48, SNX21, RBM12, KIAA0232, COL12A1, CACNB1, SIK2, RNF113B, TYRO3P, SYNRG,
PTGES3P2, MACF1, DYNC1LI2, DLG5, PYGO1, SPIN2A, PLEKHG1, ANKRD61, PAPPA, DCAF13P2, CTC-463N11.1, ZFYVE9, SF3A3P1, RPL7AP34, ZZEF1, RP4-800M22.2, MSL1, HMGB1P23, SH3GL1P2, AHNAK, CHD6, RPL7P14, INPP4A, LRRC41, ZNF84,
ZNF746, HUWE1, VCL, RP11-188C12.2, RP11-603J24.7, ABCA3, FYCO1, ACACA, NINL, CTD-2353N24.1, BBS5, ZNF641, MTHFD1L, TRAK2, ZNF286A, NCBP3, SVEP1, HEG1, POM121L14P, PDCD11, PPM1L, SPTBN1, U51561.1, LRRC4, RP11-395P16.1,
POLR1A, KIRREL1, ZXDC, RP11-1174L13.2, USP13, BLTP2, ZNF507, NSD1, DDR2, NF1, SCAF8, DDI2, EIF4G3, STAG1, NPEPPS, ABT1P1, ACCS, QRSL1P3, HERC2, FAM13B, TICRR, CCNJ, LAMB1, KIF24, TANC1,
EPN2, CCNT1, NOD1, SF3B3, CYP4A22, PHLPP2, FRMD5, TCP11L1, TRAPPC8, THOC5, RP11-290L1.4, MDN1, DNAJC13, PDE5A, GPR135, PBRM1, RP11-1H8.1, UBR3, PHTF1, USP46, THPO, RIPOR3, CEP295NL, CTBP2P8, RP11-532F6.2,
DZIP1L, MTMR10, AC007256.5, DYNC1H1, MLH3, PAPOLB, TTC19, RP11-19G24.1, SPATA12, AFF4, CHST3, RDH10, MEGF11, RCOR3, ANGPTL7, CDK13, KHNYN, LA16C-431H6.6, NAP1L4, HUNK, RP11-603K19.1, TTLL4, ZFPM2, CALHM2, DDX18P1,
RP1-145M24.1, TMEM44, DDX18P5, CPLANE1, NEK9, TNRC6A, TRAPPC9, TRRAP, USP32, NLK, RP11-322D14.1, NANOGP5, MICAL3, TOP3A, VPS13D, RP11-393I2.2, RP11-274J7.3, FAM120B, RPL7L1P2, SLC22A23, PTPN2P1, REV3L, ARHGEF17, PRSS48, LDHAL6CP,
AC004893.10, BLOC1S6, ATXN7L1, PCNX1, ATG2B, WDR33, ZNF324, HECTD4, TEX2, SETX, MGA, POLR3A, CTD-2270N23.1, LRRC37A4P, SLC35E2B, RP13-15M17.1, ALMS1, CLASP1, SETBP1, NBPF10, RP11-718B12.5, OTULIN, RP11-330C7.3, LIG3, POTEB,
KIAA0753, RCC2P4, RRAGB, RP11-483M24.2, ANAPC1, MMS19, NPIPB9, EIF4A1P8, MTCYBP3, CRIM1, WASH5P, SPG11, TMEM131L, RABGAP1, RTL10, TNPO1P1, RPL7P57, DAB2, FHDC1, UTP20, ANKRD18A, CACHD1, RBFOX2, RP11-39E3.4, PIK3C2A,
MSH3, ADAMTS7, ZNF217, RP11-551G24.2, KSR1, C22orf39, NBPF20, EEF1B2P7, CENPP, CNNM1, RP11-420K10.1, ZNF106, CEP192, CRTC3, ZNF202, SMYD4, ZNF446, SHMT1P1, RP11-359B20.1, ZNF398, SLFNL1, ZDHHC17, RP11-241F15.10, XXBAC-B562F10.11, PEAK1,
IPO8, NFX1, TXNRD3, AC018463.4, RP11-956A19.1, RP11-411G7.2, UBXN7, DNAJC10, KMT2D, ZNF16, SDHAP2, CEMIP2, SAMD14, POTEC, ZNF142, C2CD5, RP11-438N5.2, MUC16, CARS1, MTA3, NUP98, XRRA1, PTPN14, MBTD1, RP11-115A14.1

Transcription factor: CSRNP2 (cysteine and serine rich nuclear protein 2)
